Tendinitis
Homo sapiens, Harmonizome dataset DISEASES Text-mining Gene-Disease Association Evidence Scores 2025

Set type: disease
Association: gene-disease associations from automated text-mining of biomedical literature
Measurement: association by text-mining

Genes (197):
CRP, TNMD, PRTN3, TNF, CCL8, IL6, MMP3, IL1B, MKX, SCX, TAC1, SLC40A1, ACAN, COMP, DCN, IL17A, TGFB1, BGN, MMP13, CCL7, IL1A, CD4, IFNG, GDF7, GDF5,
NOD2, IGF1, FMOD, TNFSF11, IL10, MMP1, AGBL2, PTGS2, CKMT2, CKM, CKMT1B, CKB, TIMP1, PRR4, FGF2, BMP2, CCL2, CD8A, HSPD1, COL1A1, GDF6, ALB, SH2D3A, CTLA4, FN1,
IL4, CD68, PRG4, IFNA1, CXCL8, FGF3, HLA-B, HLA-DRB1, FGF10, INS, FGF18, ADAMTS4, ELN, FGF17, FGF22, FGF4, FGF16, FGF6, FGF20, FGF7, MMP9, FGF8, COL3A1, FGF5, FGF9,
COL5A1, TIMP2, BGLAP, CCN2, LAPTM4A, TNFRSF11B, ACE, THY1, PRSS57, PTH, PIK3C2A, MMP2, CXCL10, IL1RN, CCL13, PTPRC, GPT, SIK1, SH2D3C, NGF, SAP30BP, SOX9, RUNX2, CD34, IL22,
COL2A1, IL18, CTSK, TGFB3, LACC1, PCNP, SPP1, TRIM21, CD274, IL2, MEFV, TGFB2, BMP7, TNXB, CCSAP, MPO, ENG, ALPL, JAK1, SOST, CD80, NFKB1, MMP8, ADAMTS14, IL13,
IFIH1, COL1A2, PCNA, CSF2, B2M, ADAMTS5, ACP5, NOS3, CYP19A1, PECAM1, NLRP3, PDCD1, CD44, LTF, CCL5, YIPF2, COA1, GAPDH, PDE4A, KLHL1, ADAMTS3, CXCL9, RPS23, IFNB1, RAG1,
THBS4, TIMP3, ANKH, IL15, LIPN, LUM, MN1, DKK1, EGF, JUN, PSTPIP1, CYP3A4, TNFRSF10A, MMP14, IL23R, TPPP3, ITGAM, ATP12A, ATP4A, POMC, S100A10, BMP1, STAT3, KNG1, IFNAR1,
MYH14, BMP4, CXCL12, SSB, FTCDNL1, NT5E, CCL3, HPX, CASP1, IL17RA, ADAMTS2, VWF, HLA-C, TPO, CXCL13, CTNNB1, AKT1, COL11A1, IL6R, IRF7, TNFRSF1A, IFIT5
